oblique muscle cell
Drosophila melanogaster, FlyBase phenotype annotations (phenotypic class, or the anatomical structure affected)

Any muscle cell (FBbt:00005074) that is part of some oblique muscle (FBbt:00058299).

Identifier: FBbt:00000466
Parent terms: is a embryonic/larval hypodermal muscle cell; part of oblique muscle
Child terms with annotated genes: dorsal oblique muscle cell (20); muscle cell of lateral oblique muscle 1 (15); ventral oblique muscle cell (20); mesothoracic oblique muscle cell (3); metathoracic oblique muscle cell (3); A1-7 oblique muscle cell (30); abdominal 8 oblique muscle cell (2)

Genes whose perturbation gives this phenotype (3):
- twi (twist): twi<v50> PMID:9806776; twi<RY50> (heat sensitive) PMID:9806776
- Pex5 (Peroxin 5): Pex5<MI06050> (embryonic stage 15) PMID:30389805
- Mef2 (Myocyte enhancer factor 2): Mef2<113> PMID:9806776; Mef2<65> PMID:9806776

Further genes annotated to more specific terms (43):
ab aos bsd Chro dpp Dr east fon Git hoip htl insc klar kn koi LanA mas mir-8 Msp nau numb org-1 Pak Pen Pkg21D
polo Poxm pyr rho robo1 sd shakB Six4 sli slou spdo spi ths Tig tum vn vnd wb
